NANOGP8 (Homo sapiens): relations recorded in curated interaction databases

NANOGP8 interacts with RBPMS (IntAct) [PMID 27107012].